GO term: 11-beta-hydroxysteroid dehydrogenase (NAD+) activity
Species: Macaca mulatta
Database: Gene Ontology annotations
Description: Catalysis of the reaction: an 11-beta-hydroxysteroid + NAD+ = an 11-oxosteroid + NADH + H+.
Identifier: GO:0070523
Parent terms: is a steroid dehydrogenase activity, acting on the CH-OH group of donors, NAD or NADP as acceptor
Aspect: molecular function
Evidence codes: IBA biological aspect of ancestor; IEA electronic annotation

Genes annotated directly (1):
- HSD11B2 (hydroxysteroid 11-beta dehydrogenase 2): enables, IBA; IEA
